Organism: Homo sapiens
Source: Harmonizome dataset Sanger Dependency Map Cancer Cell Line Proteomics
Set type: cell line
Association: gene-cell line associations by differential expression of genes across cell lines
Measurement: protein expression by mass spectrometry

Higher abundance (99):
ABCB10, AHDC1, APMAP, ARHGAP4, ASCC1, BOLA3, CAP1, CCDC126, CDC23, CFAP36, CNNM3, COL12A1, COL18A1, COX7A2L, CSTF3, DAG1, DGKE, DHODH, DRD2, EEA1, EML4, FAM193B, FAT1, FDXR, GLIPR2,
GTPBP6, HADHA, HIBCH, HSPE1, IMPACT, IRF2BP1, ITIH3, IVD, KIDINS220, KIF15, LAMB2, LDAH, LIMS1, LOC101927523, LOC105369341, LOC105373349, LOC105377427, LOC440792, MAP2K2, MAP3K7, MESTP1, MGAT2, MICAL2, MRPS11, MRPS17,
MT-ATP8, MTFR1L, MTRF1L, NDUFA1, NDUFB2, NLN, NME4, NXN, OSBPL8, PC, PI16, PITRM1, PLCG1, PLEKHA6, POLB, PPM1L, PRKACA, PSMB10, PTCD3, PTDSS2, PTPRS, QKI, RAB33B, RAB9A, RASGRP2,
RSRC2, SCML2, SCUBE1, SIRPA, SLC17A5, SLC1A4, SLC38A2, SLC6A16, SUGP1, SUPT7L, TAF10, TAGLN, TCN1, TIMM21, TMA7, TMEM192, TMEM41B, TP53I3, VPS37C, WNT9A, XPR1, YY1, ZNF318, ZNHIT2

Lower abundance (99):
ABAT, ABCC6, ABRACL, ACTL8, ACYP2, ARHGEF1, ARID1A, ARL6IP6, ATP8B1, BAIAP2, BNIP3, BRD3, CADM1, CAMK2G, CBFB, CCDC9, CDK5, CFAP70, CIROZ, CNOT2, CTSF, CWF19L2, DCUN1D1, DDX41, DHFR,
DTNBP1, EXOC4, GAMT, GMEB1, GTF2B, HDAC4, HMGA1, HSP90AA4P, HTATSF1, IGF2BP2, LAMP2, LOC100422168, MED12, MGAT4B, MTMR12, MYCBP, NSMCE4A, NUP210, OR4E2, OTUD6B, P4HTM, PBRM1, PCLO, PCYT2, PDK3,
PDRG1, PEG10, PHGDH, PRKRIP1, PRRC2B, PSMG4, RAB11B, RAB12, RABL3, RALGAPB, RFX1, RHOF, RNGTT, S100A16, SIN3A, SLC4A7, SLC7A3, SMARCD2, SMARCE1, SMG5, SNRPC, SNTB2, SPATS2, SRC, SREK1,
STAG2, STAU2, STRN4, TAGLN2, TCN2, TFAP4, THEM4, TMEM97, TMOD3, TPM3, TRAPPC4, TRIM26, TSG101, TYMS, UBE2H, UBE2L6, UBR5, UPP1, USP33, VPS52, YTHDF1, ZNF566, ZNF830, ZWINT

Gene list: G-402
cell line derived from Other Sarcomas Tumour (Cell Model Passports, SIDM00855)
Link: https://cellmodelpassports.sanger.ac.uk/passports/SIDM00855
